# Brachydactyly small stature face anomalies

Organism: Homo sapiens
Source: Enrichr library Rare Diseases AutoRIF ARCHS4 Predictions
Set type: genes associated with a disease
Resource: https://amp.pharm.mssm.edu/geneshot/

Genes (200):
ANKH, UBR3, NFAT5, PTPN11, MTCL2, RAB5B, CAST, SORT1, KCNC1, ANO6, AP2B1, TRIP12, CTIF, CNTN1, CAMSAP2, PTPRK, SETD7, CALM3, CPE, GPR107, TRIO, CLCN4, FAM20B, DLG4, SNAP91,
SLC12A5, ATP8A1, LURAP1L, HUWE1, PPP3R1, SPTBN1, ATP2A2, RTN4, HDLBP, PLK2, YWHAH, NFIC, ZFYVE9, APP, MAP1A, WDFY3, ATP1B1, NPTN, CLIP1, SLC1A2, FAM168A, NFASC, HERC2, BCL2L2, PRRC2B,
SLK, PJA2, MACF1, TSPAN9, SNAP25, ATP2B2, ATRN, DYNC1LI2, TANC2, NFIX, HERC1, DSP, GSK3B, MTURN, ARFGEF2, FAT2, SCRN1, ATP2B4, DYNLL2, CALM1, HIPK2, SYT7, STXBP1, AFF4, DNAJB2,
COL16A1, LAMB2, MTSS2, MED13L, SPOCK1, CDC50A, DKK3, DYNC1H1, SH3PXD2A, ARHGAP21, LMTK2, ZBTB38, DNM1, KCNMA1, CHD3, TEAD1, CPEB4, NCS1, BLTP1, HECTD4, ESYT2, BPNT2, HIPK3, GABRA1, IL6ST,
YWHAG, AKAP11, AMOTL1, MBNL2, IRF6, RALGAPB, MAP4, DAB2IP, ABLIM1, SCARB2, NDFIP1, ZC3H7B, ARHGEF17, ZHX3, GDI1, NF1, MFSD6, ZMYND11, TOM1L2, CPLX2, EPB41L1, PCDHGC5, ARHGEF12, DNAJC6, BTBD1,
EXOC6B, LONRF2, SLC6A17, MAPRE3, SECISBP2L, ARHGAP35, RASGRF1, TMOD2, RNF11, MYOF, RAB6A, ITGB6, CDC42BPB, PAFAH1B1, THSD4, NFE2L1, ZBED6, NDST1, PRKCE, MPRIP, CSRP1, BLTP2, ATP9A, NPTX1, TAOK1,
PKD1, NAPB, TACC1, AHNAK, UBL3, ATN1, PREPL, LMBRD2, ATP6V0A1, SPTAN1, RABGAP1, ZBTB4, SEMA3C, KIF13A, MBTPS1, CLTC, FLNB, MXRA7, PRNP, CNOT12, RAB11FIP5, ADAM22, PPP2R2C, KCNA2, MYCBP2,
KIAA0513, MEGF8, BTBD3, ST8SIA3, DST, VPS13D, CLSTN3, SYNJ1, CNTNAP1, MADD, PSD3, FKBP9, NCKAP1, MYO5A, LRP11, WNK1, FAM168B, SERINC1, TIMP2, DIP2B, BACE1, IDS, BMPR2, EFR3A, GNAO1
